Organism: Escherichia coli K-12
Source: Gene Ontology annotations
Aspect: molecular function
Evidence codes: IBA biological aspect of ancestor; IDA direct assay; IEA electronic annotation

Genes annotated directly (1):
- glf: enables, IDA PMID:8576037; IEA; IBA

GO term: UDP-galactopyranose mutase activity
Catalysis of the reaction: UDP-D-galactopyranose = UDP-D-galacto-1,4-furanose.
Identifier: GO:0008767
Parent terms: is a intramolecular transferase activity
